microRNA set: ACUAUGC
Species: Mus musculus
Database: miEAA, miRBase Seed family mature

microRNAs (1):
- mmu-miR-12206-5p
